Organism: Mus musculus
Source: miEAA, GO Annotations indirect mature

microRNAs (34):
- mmu-miR-10a-5p
- mmu-miR-10b-5p
- mmu-miR-1195
- mmu-miR-1199-5p
- mmu-miR-122-5p
- mmu-miR-297b-3p
- mmu-miR-298-5p
- mmu-miR-3064-5p
- mmu-miR-3082-5p
- mmu-miR-3085-3p
- mmu-miR-3089-5p
- mmu-miR-329-3p
- mmu-miR-338-3p
- mmu-miR-339-5p
- mmu-miR-362-3p
- mmu-miR-363-5p
- mmu-miR-466a-3p
- mmu-miR-466d-3p
- mmu-miR-466d-5p
- mmu-miR-466e-3p
- mmu-miR-466f-3p
- mmu-miR-466i-3p
- mmu-miR-466i-5p
- mmu-miR-466k
- mmu-miR-466l-5p
- mmu-miR-466n-3p
- mmu-miR-467f
- mmu-miR-467g
- mmu-miR-669f-3p
- mmu-miR-669m-3p
- mmu-miR-706
- mmu-miR-709
- mmu-miR-759
- mmu-miR-876-5p

microRNA set: iron-responsive element binding (GO:0030350)
